Set: cGMP binding
Species: Homo sapiens
Database: Harmonizome dataset GO Molecular Function Annotations 2023
Description: Interacting selectively and non-covalently with cGMP, the nucleotide cyclic GMP (guanosine 3',5'-cyclophosphate). (Gene Ontology, GO_0030553)
Link: http://amigo.geneontology.org/amigo/term/GO:0030553
Set type: molecular function
Association: gene-molecular function associations from curated gene annotations
Measurement: association by literature curation

Genes (11):
- RAPGEF2 (Rap guanine nucleotide exchange factor 2)
- PDE5A (phosphodiesterase 5A)
- CNGA4 (cyclic nucleotide gated channel subunit alpha 4)
- CNGA1 (cyclic nucleotide gated channel subunit alpha 1)
- PDE11A (phosphodiesterase 11A)
- PDE2A (phosphodiesterase 2A)
- CNGA2 (cyclic nucleotide gated channel subunit alpha 2)
- CNGB3 (cyclic nucleotide gated channel subunit beta 3)
- CNGA3 (cyclic nucleotide gated channel subunit alpha 3)
- PDE10A (phosphodiesterase 10A)
- CNGB1 (cyclic nucleotide gated channel subunit beta 1)
